Set: Epithelioid Glioblastoma
Species: Homo sapiens
Database: Harmonizome dataset DisGeNET Gene-Disease Associations
Link: https://www.disgenet.org/browser/0/1/0/C4289580
Set type: disease
Association: gene-disease associations curated from genetic association studies
Measurement: genetic association by data aggregation from genome-wide association and other genetic association studies

Genes (23):
- AKT1 (AKT serine/threonine kinase 1)
- BRAF (B-Raf proto-oncogene, serine/threonine kinase)
- CDK15 (cyclin dependent kinase 15)
- CDK16 (cyclin dependent kinase 16)
- CDKN2A (cyclin dependent kinase inhibitor 2A)
- CILK1 (ciliogenesis associated kinase 1)
- EGFR (epidermal growth factor receptor)
- EZH2 (enhancer of zeste 2 polycomb repressive complex 2 subunit)
- H3-3A (H3.3 histone A)
- H3-3B (H3.3 histone B)
- IDH1 (isocitrate dehydrogenase (NADP(+)) 1)
- IDH2 (isocitrate dehydrogenase (NADP(+)) 2)
- LSAMP (limbic system associated membrane protein)
- MAP2K7 (mitogen-activated protein kinase kinase 7)
- MAP3K14 (mitogen-activated protein kinase kinase kinase 14)
- PBK (PDZ binding kinase)
- PRKACG (protein kinase cAMP-activated catalytic subunit gamma)
- SMARCB1 (SWI/SNF related BAF chromatin remodeling complex subunit B1)
- TENM1 (teneurin transmembrane protein 1)
- TENM3 (teneurin transmembrane protein 3)
- TERT (telomerase reverse transcriptase)
- TLK1 (tousled like kinase 1)
- TP53 (tumor protein p53)
